positive regulation of myelination
Macaca mulatta, Gene Ontology annotations

Any process that activates or increases the frequency, rate or extent of the formation of a myelin sheath around nerve axons.

Identifier: GO:0031643
Synonyms: up regulation of myelination; up-regulation of myelination; upregulation of myelination
Parent terms: is a regulation of myelination; is a positive regulation of nervous system process; is a positive regulation of cellular process
Regulates: positively regulates myelination
Aspect: biological process
Evidence codes: IBA biological aspect of ancestor; IEA electronic annotation

Genes annotated directly (3):
- CST7 (cystatin F): involved in, IBA
- RNF10 (ring finger protein 10): involved in, IBA
- TNFRSF1B (TNF receptor superfamily member 1B): involved in, IBA

Genes annotated directly: involved in, IEA (6):
- CDK18 (cyclin dependent kinase 18)
- EGR2 (early growth response 2)
- IGF1 (insulin like growth factor 1)
- ITGAD (integrin subunit alpha D)
- TENM4 (teneurin transmembrane protein 4)
- TPPP (tubulin polymerization promoting protein)
